# MYELOMA MS SUBGROUP DOWN

Organism: Homo sapiens
Source: SignatureDB (Staudt laboratory)

Genes (45):
ANKRD49, APOL1, ARHGAP42, ARHGEF12, HIKESHI, MTURN, CHD2, CHD7, CLTA, DHPS, DPP7, FAM133A, GPX1, ICAM4, ISL2, GPALPP1, MSANTD4, LETMD1, LOC645212, MAGEC1, MOB3A, MRPS31, NAPRT, NMRAL1, NPAT, OAS3, PAX5, PIF1, POLR1D, PRDM5, RHOBTB3, RPS2, SEPTIN9, SLC16A6, SLC35D2, SLC35F2, SPIN3, STK24, TAF1D, TKT, TLR10, TMEM123, TMEM126A, ZBTB26, ZDHHC14
